Disease: parathyroid carcinoma
Species: Rattus norvegicus
Database: Alliance of Genome Resources disease annotations
Description: An endocrine gland cancer located in the parathyroid glands located in the neck.
Identifier: DOID:1540
Synonyms: carcinoma of parathyroid gland; malignant neoplasm of parathyroid gland; malignant neoplasm of the parathyroid; malignant tumor of parathyroid gland; neoplasm of parathyroid gland; parathyroid carcinomas
Parent terms: is a carcinoma; is a Parathyroid Cancer
Evidence codes: IEA electronic annotation

Associated genes (2):
- Cdc73 (cell division cycle 73): implicated via orthology, IEA based on CDC73 (Hsa) | marker via orthology, IEA based on CDC73 (Hsa)
- mt-Atp6 (ATP synthase 6, mitochondrial): implicated via orthology, IEA based on ATP6 (Sce)
